# Myocardial Infarction

Organism: Homo sapiens
Source: Harmonizome dataset CTD Gene-Disease Associations
Set type: disease
Association: gene-disease associations by manual literature curation
Measurement: association by literature curation

Xref MGI. (Human Disease Ontology, DOID_5844)

Genes (3042):
PHACTR1, DDIT3, BCL2, SERPINB6, WDR12, HSD11B2, TNFRSF12A, ITGB3, LRP8, THBD, NRIP1, IL1B, IL10, SOD2, SOD1, P2RY12, MCI2, BECN1, BCL2L1, KIF6, ADORA1, ADORA3, TNF, PLAU, PLAT,
OLR1, NPPA, APOE, HP, ACE, MIA3, HSPB2, CREM, TIMP2, EPO, PAPPA, F13A1, MMP9, MMP2, GSK3B, NOS2, NOS3, ICAM1, BRAP, TP53, DGKZ, TNFSF4, CREB1, LGALS2, F2,
DAB2IP, PDE3A, REN, CAT, TGFB1, CASP3, TNNI3, PPARGC1A, MIAT, GCLM, GCLC, NR3C2, IFNA2, LDHA, PSMA6, BAX, ATM, KLK1, TM6SF2, GGT1, AGT, CKB, CKM, PRKCE, IL6,
ESR1, S100B, SH2B3, IL1RN, LTA, GATA4, F5, SELL, HSPA5, ACTA2, PLN, MYH7, RELA, CCL2, MAPK1, EDN1, MAPK3, PTGS2, FOS, VEGFA, AKT1, FAS, HMOX1, ABCB1, PPARG,
VCAM1, CYP3A4, CXCL8, SERPINE1, CASP9, NFKBIA, JUN, NFKB1, IFNG, CDKN1A, MPO, CCND1, BDNF, MAPK8, CASP8, CYP1A2, CYCS, NFE2L2, CDKN1B, CASP7, EGR1, LEP, FASLG, FN1, PPARA,
IL1A, NPPB, NR3C1, ALB, EGFR, COL1A1, MYC, CTNNB1, PCNA, PARP1, CCN2, STAT3, CALCA, APP, INS, GSTP1, ABCC2, ABCB11, FGF2, TIMP1, CCL3, TH, GSR, IGF1, IL4,
IL2, F3, FASN, CEBPB, CYBA, APOB, ADRB2, ADRB1, LHB, CDK2, GFAP, SPP1, POMC, FSHB, CRP, RB1, DUSP1, NCF1, SREBF1, CYP2C9, HIF1A, GPX1, EDNRB, SLC22A2, MAPK14,
NR1I2, MAPK9, BIRC5, CYBB, NQO1, HMGCR, CTSD, CYP2E1, CYP2D6, GAL, LDLR, PRKCD, BID, PTGS1, TLR4, CAV1, TNFSF10, CDH1, NGF, TFRC, MCL1, MMP1, CFLAR, ATP2A2, G6PD,
CCNB1, PRKCA, NOX4, STAT1, PTK2, CDK4, LPL, CD14, CYP1A1, IGF1R, SGK1, JUNB, CD36, ATF3, IRS1, H2AX, FOXO1, TIMP3, ABCG2, PRL, GADD45A, CLU, NPY, HSPA1A, THBS1,
MAP2K1, NOS1, ABCC1, CXCL10, SLC22A1, SCD, CDK1, MMP3, CCL5, IL12B, CCNE1, BCL2L11, ADIPOQ, PLA2G4A, CASP1, KLF4, MGST1, GUSB, ID2, COL3A1, CXCL2, SLC2A4, BAK1, CEBPA, XIAP,
SIRT1, MTOR, IL18, IL5, STAR, COL1A2, HSP90AA1, BAD, CYP3A5, CCND2, CCNA2, E2F1, CXCL1, CCND3, CASP6, ACHE, ATF4, MKI67, AGTR2, FABP4, ACACA, SNCA, SELP, TPI1, IKBKB,
PCK1, BIRC2, AIFM1, TNFRSF10B, CYP2B6, XBP1, SLC22A5, IGFBP4, IL12A, GJA1, DNMT1, TNFRSF1A, GSTM1, VIM, CTSB, TAC1, HSPB1, HMGCS1, SP1, MGMT, COL4A1, GPT, CPT1A, EIF4EBP1, MAOA,
RAF1, SLC22A3, UGT1A1, APOA1, SULT1A1, NRP1, FOSL1, ABCA1, CXCR4, GH1, PLA2G2A, PDGFRB, ADRB3, HRAS, RGS2, GSTA4, FOSB, HSPA8, KCNH2, TGFB2, CD44, APAF1, FOXO3, CYP2C8, ODC1,
UCP2, KDR, MDM2, EGR2, GDF15, BIRC3, TGFA, ABCC3, NUPR1, S100A9, EDNRA, CP, CASP2, PECAM1, HGF, CSF2, ABCC4, ACTB, ANGPT1, AQP3, NR4A1, CD40LG, S100A8, PRKCB, ALDH1A1,
HSPA1B, CFTR, SMAD3, IGFBP3, TOP2A, G0S2, COMT, SELE, RAC1, SQSTM1, ATF2, MAP2K3, TERT, MMP13, XDH, ALDH2, ACACB, SRC, GPAM, ASNS, ERBB2, GSTM3, SLC2A1, CALR, HSD11B1,
INHBA, BNIP3, CDKN2A, MYH6, SCARB1, MT1A, INSIG1, PENK, GNAS, PTEN, HSPD1, DKK1, RHOA, SOCS3, ADM, SLC29A1, RPS6KB1, PER1, GSN, LDHB, CRYAB, GFRA1, GADD45G, TJP1, LOX,
PHGDH, COL18A1, POR, CAMK2A, CITED2, PRKAA1, MSMO1, JUND, PPARD, IL13, IER3, LCN2, IGFBP1, LMNA, RRM2, MAPT, HBEGF, CYP19A1, GOT1, PDGFB, EGF, UGT1A6, C3, PPP1R15A, OXT,
GAPDH, AGTR1, AR, CXCL5, UCP1, PON1, STMN1, CYP1B1, ATP1A1, AKT2, CAPN2, CASP12, DRD2, HSP90B1, BBC3, SOD3, POU5F1, HDAC1, FDFT1, PDK4, TSC22D3, GSTT1, DUSP6, IGFBP5, CDC6,
FABP1, STAT6, PER2, CREBBP, TRIB3, SLC6A3, NCF2, CRH, RGS4, CX3CL1, PIK3R1, ANGPTL4, HOMER1, TFPI, CCL20, JAK1, MAP3K5, LITAF, EIF2AK3, TGFBR2, TF, ARG1, LIPC, INSR, TUBA4A,
RUNX2, GPX3, DDIT4, SERPINB2, F2R, PRLR, SLC2A3, TRAF2, ARC, YWHAE, TAGLN, TK1, ITGB1, MMP7, BDKRB2, HMGCS2, HSF1, GHR, GPX2, CTSL, GCNT2, VCAN, BMP4, GSTM2, ADRA2A,
CXCL12, F7, KNG1, SLC6A4, TXN, EP300, FOSL2, SQLE, CHUK, HMGB2, DFFA, ENO1, ALDOA, PDGFA, NFIL3, POSTN, BTG2, LEPR, CHEK1, NR1H3, ITPR1, CCN1, BUB1, ITGAM, SRXN1,
FKBP4, PSAT1, MAP2K6, PTP4A1, NR1I3, ANXA1, SESN1, VIP, CEBPD, EIF2S1, GAP43, DIO2, PMAIP1, MT2A, IRF9, HSPE1, FABP3, CD40, HSPA1L, IDI1, BRCA1, FADD, DRD1, XRCC5, BGLAP,
PKM, ANGPT2, SLC11A2, NME1, HERPUD1, ANXA2, CNR1, AREG, FYN, IGFBP2, ABCB4, ALAD, TPM1, ARRB2, JAK2, CES1, ITGAV, SDC2, AVP, IL1R1, ADCY6, FAM107A, ABCG1, PRDX2, NINJ1,
DUSP5, BTG1, LIF, CCR2, MKNK2, MAP2K2, PTX3, AKAP12, GSTA2, ID1, DCT, IRS2, PAK2, TXNRD1, AHR, SERPINH1, EPHX1, ECH1, MARCKS, HSPA9, PDCD4, EIF5, MT3, AURKA, BMAL1,
RAMP2, SPON1, ERRFI1, SLC12A2, CDH2, KCND2, RET, PTGES, ITGA2, MFGE8, CDKN1C, SLCO2A1, VWF, NFKB2, ME1, ACO2, BCL3, CA2, LTBR, ELK1, TUBB3, RAMP1, HMGB1, TNFRSF11B, PPP1R12A,
AQP1, FLT1, CASP4, CYP17A1, ARRB1, NPHS1, RRM2B, ASS1, ANXA3, TNC, LYN, BCAT1, AQP2, REV3L, APEX1, CD86, EMP1, PHLDA2, ATF5, FGFR2, DIABLO, S100A4, CTTN, SLC2A2, FHL1,
SMAD2, TSHB, NTRK2, GRB10, SLC3A2, PLCG1, KEAP1, GCG, SPARC, G6PC1, MIF, CYP11A1, PLIN2, GDNF, DUSP8, TNFRSF1B, LMCD1, CYP2C19, SYP, CCNB2, LGALS3, SPSB1, NOX1, B2M, DNAJB9,
CAPN1, COL2A1, UBE2C, ETFB, STAT5A, LBP, HPGD, FDPS, ERN1, CSF1, VDAC1, CHEK2, SERPINA3, AGER, KIF23, ACADM, SCNN1A, CDKN2C, LTF, DDB2, TOP2B, TNFAIP3, TNFSF11, CCL11, EEF2,
MAP1LC3B, RETN, GBP2, ADAM17, ASAH1, DCN, VDR, CACNA1C, ATP5F1B, MAOB, GRIN2B, NEDD9, UBC, HDC, MYB, SLC1A3, NBN, GCH1, PDPK1, STAT2, PRKCI, SLC22A4, UCP3, ADRA1B, ALAS1,
TUBB, EFNA1, TRAF6, PHB1, PGD, FKBP5, ADRA2C, IL4R, ID3, STIP1, DES, UNG, CCNG2, ERP29, THY1, MUC1, EPOR, BCL6, TGFB3, UGT1A3, EIF5A, COL6A3, FADS1, BNIP3L, MAP3K1,
IVNS1ABP, TGM2, CCNG1, DHFR, KRAS, NFKBIB, STC2, MAP3K8, S100A6, MFN2, GRINA, SULF1, RPS6KA1, ZBTB16, MME, MT1X, ACSL1, PDE4B, ALOX5, HES1, NCOA1, GAD1, SLC1A2, HPCAL1, NFE2L1,
ATF6, ABL1, SLC20A1, GAS6, HSPA2, KRT8, ACKR3, ELF3, CES2, EGR3, WNT5A, TCF7L2, KCNB1, RPS6, VCL, RBBP4, ACSL5, GSTT2, KIT, TFAP2A, CD4, GDF10, TGIF1, CALM1, SAT1,
SRM, IL7, PRDX6, DHCR7, EEF1A1, GSTO1, SLC30A1, UGT2B17, MCM7, ACTA1, FGF1, HSPH1, GRIA2, WIPI1, MYH10, CDC42, PMP22, NFKBIZ, PROS1, NREP, RBL2, CYP7A1, PDK1, UCHL1, PDYN,
TYMP, PHLDA1, RAD51, SLC7A5, DNAJB4, HPN, PLTP, ABCD3, TSC2, GNAI2, BDKRB1, CFD, CTSK, MAD2L1, SNAI1, BMP7, MBP, RHOB, MET, FGFR1, GEM, PSAP, CSNK2A1, FCGR2B, IFNA1,
CCNE2, SLC16A1, MACF1, ARNT, IFIT1, COL5A1, TFPI2, MVP, PDIA3, SLC22A8, FZD2, DHCR24, DDC, CPT2, EIF2A, PLAUR, PNP, RND1, AXL, NOL3, LIPE, SLC47A1, FLOT1, TYMS, TNFRSF10A,
TP53I3, ILK, FBP1, UGCG, PDIA4, MXD1, NR2F2, S1PR1, SULT2A1, TLR2, ACLY, TFAM, GRIA1, PLEKHA5, FKBP1B, TANK, DCXR, TP53INP1, ECE1, RAN, FADS2, KCNA5, RPL6, S100A11, GPD2,
CD151, KLF6, RXRA, XRCC1, SOX9, GIPC1, ENO3, IGF2, TAT, TXNIP, KLHL24, RCAN1, ADORA2A, CSRP3, ERCC1, SELENOP, ACAA2, SLC22A7, CD68, ABCC5, DNMT3B, ADIPOR2, PPIA, DGAT1, CEACAM1,
ACOX1, UGT1A9, DYNLL1, SORT1, E2F2, HSPA4, SKP2, CDC25A, PLPP3, PLG, MAP4, RHOQ, PDGFRA, PTGIS, AKR1C3, TGFBI, PTK2B, HSPA4L, MMP16, VASN, ARG2, GSTA3, NR1D1, LGALS3BP, LGALS1,
RASSF1, NDRG2, MAFF, TGFBR1, CLDN1, DPYD, HDAC4, TRIM28, SMTN, TRAF4, DLC1, FOXP1, RGS16, PKLR, RBP1, FGFR3, KLF10, DNMT3A, ALPL, NDRG1, THRA, SLC40A1, GSS, CHRNA4, TAP1,
PPP3CA, CCNA1, MTHFD2, GUCY1B1, FBLN1, HSP90AB1, GPX4, HDAC5, EIF3A, OPRL1, DAD1, HTR1A, BAG3, NPM1, NRF1, LCAT, SMAD1, ALDH3A1, MEF2A, E2F3, KLF2, KPNA2, DHRS3, EPHX2, MMP14,
NFATC4, RPA3, BAG1, PLD1, KRT18, HTR1B, CHAT, FGF7, PON2, TPP1, SLC15A1, DNAJA1, FABP5, CAMK2B, CPE, SMOX, MTTP, NDC80, KLK3, SST, CD74, KIF4A, PPP1R2, TFF2, MGLL,
PDX1, CSNK2A2, CLCN3, DUSP2, APLP2, SFTPB, BACE1, ATR, S100P, ADD3, PRKDC, TKT, TCF4, PROC, SCD5, EPCAM, HSPB8, DGAT2, SDC4, PLK3, CCR5, GPC1, INHA, UBB, NAB1,
UCK2, CDK5, BMI1, SLC7A11, RELB, FBXO32, DBH, APOA2, LAMB1, KCNJ8, RBPMS, RPS27L, SRGN, PLK2, MAP2, CCL7, MIR21, EPAS1, SLC23A2, WFDC2, GPAT3, BSG, NME2, CELF2, PLCB1,
PRNP, NEFH, ENPP2, UGT1A10, COX6A1, HMOX2, MAPK10, PML, GSTK1, PNPLA2, NTF3, SPHK1, ELOVL6, BDH1, EIF4A2, HPSE, WAS, FABP6, COPE, PLOD2, SOCS1, RASD1, SCP2, TUBA1A, HSD17B2,
VEGFC, CD9, COX17, ATXN3, OAS1, PRKACA, CCT2, PIGA, GOT2, GHRL, RRAD, SPTAN1, SLC18A2, CD55, HAMP, MGP, GPNMB, NR4A3, SLCO2B1, VASP, TNFRSF11A, MB, ROCK2, SLC4A4, TMSB4X,
EDN3, BCAR1, RAB31, IFRD1, UGT1A8, EZR, PPP1R1B, TTK, CHKA, CDH11, H3-3B, CALD1, KIF15, RYR2, NAMPT, SLC10A1, BSCL2, DTYMK, ELOVL3, CKS2, ACO1, IL17A, GATA3, SLC14A2, GABRA1,
OGG1, ETS2, DUT, CIRBP, ALCAM, GLUL, CDC25C, RGS5, CTSH, INHBE, ATG5, SIAH2, ARHGEF7, ELOVL2, MUC5AC, P4HB, GRN, HADH, CD58, NDUFA13, CSPG4, STK17A, MTUS1, APOC1, P4HA1,
ZEB1, MEF2C, MCM4, CDC20, E2F4, GSTA1, ADAM9, ADCY7, RORC, SCNN1G, ORM2, NR2F1, RARA, APOC3, RND3, SLC27A2, DNAJB1, NES, TSC22D1, RACGAP1, RPSA, FMO1, CD38, MSH2, MT-CO1,
PLCD1, CTNND2, GRIK2, SCG2, SUCLA2, ITGB2, SKAP2, IREB2, PPBP, MYO5A, ATP5F1A, PCSK9, PROCR, DEPP1, CPS1, CXCL9, ATP1B1, ARHGAP45, ANXA5, ISG15, IGF2R, ITGB5, SFRP2, WARS1, DRAM1,
AK3, RHOU, MAP2K5, CRK, FCGR2A, DDX17, BUB1B, TRPV1, FBN1, SFN, ADA, GADD45B, SULF2, CSK, CCL4, BMP2, NKAIN1, H6PD, FANCI, PPIB, COL6A2, SULT1A3, GLRX, UROD, FILIP1L,
TBX21, LY6D, VLDLR, KIF20A, HPRT1, PSMB4, EFNB2, FMO5, NEFM, CDKN3, FSHR, CTF1, ACADS, DBF4, ERBB4, STK39, SERPINF1, C1QA, KLF9, MYL9, THRSP, AARS1, JAK3, TIMM17A, ACE2,
PGR, DENND2B, STRIP2, NR0B2, NPY1R, QSOX1, EIF1, CYP11B2, CTSC, DUSP10, SLC6A6, SLC6A8, TEK, RARB, EHHADH, NFYA, ARHGEF2, CDC14B, TUFM, KLF13, SMAD7, SLC19A1, PFKFB3, PRKCZ, OPTN,
STOM, HNMT, STAT5B, AGR2, SLIT2, ZFP36L1, KCNJ2, BCAR3, PPP2CA, SUCLG1, AFP, CD80, DCX, RELN, ALAS2, GRIA3, NCAM1, NEDD4L, SERPINE2, RUNX1, GLDC, CHI3L1, EMP3, RGS10, ARL6IP5,
HK2, KLF5, ORM1, OPRM1, GOLGA8A, TASOR, FKBPL, ALDH3A2, AK4, UGDH, EIF4E, RAD51C, ENDOG, DPYSL2, EIF4G1, PDLIM1, PALLD, MAP1A, FANCL, HRG, GNB2, GNAO1, GJA4, HINT1, RHOBTB1,
FGF9, RNASE4, TMPO, CPT1B, ERBB3, HAL, CBS, ALDOC, HMBS, ISYNA1, FTL, PGAM1, PFN1, MYL1, KITLG, GRIN1, MCM2, MRPL49, SLC30A3, QPRT, BHMT, IL33R, SERPINB5, PHYH, ERCC5,
NOCT, LY6E, GPD1, DBP, BIK, MCM6, SOS1, FZD5, MYL2, ESM1, EGLN3, IFIT3, ECI1, GRIN2A, SLC27A1, TDO2, ZFP36L2, PNRC1, TUBB2B, PLLP, PEX2, MYH14, NAIP, SIVA1, CD2AP,
NOTCH1, ZFP36, CDO1, LPIN1, FUBP1, RREB1, PAFAH1B1, JUP, IER5, NRTN, PRMT1, IFITM1, SMC2, FAM107B, GJB1, JAG1, PGK1, CBR1, WNT4, FEN1, AQP4, SLC1A5, DUSP4, CYB5A, XRCC3,
PPL, MDK, KCNA3, EWSR1, UBR2, AGTPBP1, SLC25A37, GLB1, NOP56, CDK5R1, PKP2, PTPRG, L1CAM, PPM1B, NRG1, RORA, CYP4B1, SLC6A2, HELLS, MYD88, PLK4, NQO2, HSD17B4, CYP51A1, DPP4,
NT5E, CLDN4, EFHD1, PRKD3, DAPK3, ATP5F1E, PDCD5, TCF3, EIF2S2, SLC22A9, DPYSL3, DAXX, RPS6KA2, PSIP1, GFRA2, RSRP1, CYC1, NR4A2, MR1, MED13L, ENO2, CAMK2D, MT1G, ALOX5AP, WT1,
ASPM, LHCGR, GLS, PIK3CA, PIM1, PPAT, ABHD2, STX3, VAT1, NFATC3, DMD, PRC1, AOX1, PSMB3, TRADD, AHCY, AOC1, NOLC1, PRKAA2, PDZK1, IRAK1, IER2, PAICS, TMEM97, THNSL2,
ADAMTS4, DNAJC9, SYT7, MRPL20, NR1H4, ACP5, FGG, FANCG, PRIM1, TBXA2R, ATAD2, FBLN2, ACTG2, POLA1, ABCC9, TNFRSF19, CSF3, MSH6, IRF1, CYP26A1, PLK1, RASA3, SYNPO, SLC39A1, PAM,
MCAM, GRM5, FABP2, FOXA2, RASA1, BIN1, FUT8, LGALS8, DICER1, TMT1A, GZMA, GLI1, HNRNPDL, BAZ1A, ESR2, RRM1, CDC25B, HMMR, NCAPG, HMGA2, ENC1, EREG, PTGDS, PSEN1, DSC2,
AGRN, RPS3A, TNNC1, ADCY9, MEIS2, MAP3K4, FCGRT, CD163, PIM3, CKS1B, OGDH, ACADVL, ANXA4, LCK, TNFSF9, HNF4A, CDK6, PCSK6, NOTCH4, USP36, SYNE1, HSD17B12, CH25H, GSK3A, EYA2,
GK, PKN2, RBM17, SERTAD4, CASP10, ATP2B4, NFIC, NTS, GAMT, ADH1A, OPA1, VIPR1, TUBB4B, E2F5, LACTB2, BHLHE40, NGFR, CD83, RAD50, SMPD1, GRK5, IL2RA, HBB, IRAK2, NAB2,
ARHGDIB, GM2A, NFAT5, ZNF552, SYT1, PLPP2, RHOBTB3, KCNA4, SLCO4C1, HLA-DRA, DLGAP5, H1-2, HBP1, COL11A1, GMNN, SLC1A4, UGT1A7, RFC5, DMBT1, PIK3R3, DBN1, COL4A2, IDE, C1S, SMAD4,
ARRDC3, SLPI, HNRNPA2B1, PITPNC1, PTHLH, MAP7, LIMCH1, ENTPD1, CYP8B1, TRA2A, NDUFA3, H2BC5, GJB2, AASS, RAI14, TRIM2, DCK, MRAS, GRB14, FSTL1, APLN, HLA-F, GNG4, TRRAP, CCDC88A,
RANBP2, AK5, ATP7A, ATP7B, CDCA8, CEBPG, ARHGDIA, LIFR, BOK, HNRNPH1, GRPEL1, PRODH, KPNB1, PPM1D, LAMB2, SLC25A30, FANCC, CALCRL, NDUFA5, DYNC1H1, PEA15, HAVCR1, PF4, PHLDA3, HMGA1,
TUBB6, HTR2A, MIR324, IL1R2, COX5A, ANP32A, ENTPD5, PXN, CEP55, CNN1, LAMC1, VTN, BGN, AMPD2, CD3E, FAM110B, GDE1, DNAJC7, EFNB3, TRIB1, CENPA, CCR1, POLD4, CSTA, RUNX1T1,
ACAN, GPLD1, MYOF, SESN2, FGD6, CDCA3, REL, FGF21, ECT2, LEF1, ATP2B1, EGLN1, ANG, ENPP1, NCOA2, AURKB, IL6ST, IDH1, SLC6A12, EDN2, NUDT4, ARHGEF3, PIGR, IRF3, ACP3,
SLC12A1, RBMS1, PDE5A, ACAT1, WWC1, BICD1, TPD52L1, MYLIP, PTPN6, OXTR, TPD52, FOXA1, SOX2, CAMK4, FTH1, C1QB, SLCO1B1, KCTD12, SYN2, PSEN2, GMFB, SLC12A3, CD8B, ACVR1B, CCHCR1,
ALPI, YWHAB, PPIF, OLFML3, HSD17B10, ASPH, CSRP2, KPNA1, EIF1AX, CTH, OAT, FST, MCM5, ADRA1D, MELK, MITF, PA2G4, SLC22A6, ITGA5, PLA2G12A, ETS1, SPTLC2, BRAF, WWTR1, PROM1,
FAAH, BTG3, CAPG, NTRK1, CYP4A11, E2F8, BCL2L13, PKD1, BMP2K, SP100, TK2, RUVBL2, TOMM70, TFB1M, EHD2, SCARA5, DEPTOR, SLC75A1, CDK10, TSG101, FAM171A1, TNFAIP6, PLAA, KRT15, ECM1,
CLCA1, PFKFB4, RRAS, LIMA1, SYNJ2, PPM1A, RRS1, ETFDH, SFPQ, THRB, PRSS8, GTSE1, PSMA1, MYO1B, ABCG5, DLD, PSMC4, GRB2, SLC38A2, MYCN, NANOG, CSF2RB, GULP1, IL10RB, EI24,
SLCO3A1, NKX3-1, PCSK2, ADCY2, RGL1, KCNJ4, MPRIP, KCND3, UGT2B7, EEF1G, BARD1, GNB1, SPAG5, RPH3A, SPRR2D, AKR1C1, PTPN1, EPB41L2, HOOK1, CBFA2T3, TAF5L, PARP12, PEX1, PDS5B, XRCC6,
PLOD3, RGCC, CREG1, SDF2L1, XPC, DFFB, LRRFIP1, MT1E, TFDP1, SHH, IDO1, PPP1CA, IQGAP2, OPRK1, ANAPC1, HNRNPD, HCRT, GRIK5, BORA, RECQL, RFTN1, DEDD, CDS1, MKLN1, CYP24A1,
NCOA3, CRABP2, PSMA2, PSMA4, CYP27B1, UBE2I, NRAS, PLAGL1, APCS, HNF1A, GAST, HNRNPA1, EMP2, CBX5, HSD17B11, HDAC3, ATP5PO, PLAAT3, NDUFV2, STK17B, RBBP8, ARF1, HSDL2, TRAF3IP2, IL15RA,
PI4KB, ABCC6, LPAR1, CDT1, MALAT1, OSMR, PPARGC1B, PTPRC, CD24, FAM20C, RGS17, HSPB7, PDGFRL, GABPA, RBM5, CNN2, CIDEB, AIMP1, KDM4B, PSMB6, SDS, PMEPA1, MAPK13, SLC10A2, BMP1,
FSCN1, TGFBR3, RPL10, RUNX3, CFB, LMNB1, TACR1, AKR1B10, ACADL, SLC39A8, AVPR1A, PCK2, SLC1A1, ITGA3, NMI, ZFPM1, PCP4, MXI1, BCL6B, RPA2, ABHD4, FADS3, UQCRB, AGPAT2, DLG4,
NET1, PLXNB2, EHBP1, SOX11, ARPC1B, PTPRK, CLDN7, ST3GAL1, ST3GAL5, CADM1, PTPN11, FGFR4, IL3, RND2, FZD3, MICB, MICA, NEK1, RAB38, OCLN, ADAMTS1, TTR, TOP1, TFF1, GLIPR1,
HIPK2, STK11, NHERF1, OGA, MAP4K4, TACC3, SLC25A20, CMBL, SCARB2, UQCRC1, S100G, HTRA2, CCK, LPCAT3, USP9X, FLRT2, EPHA4, KIF3A, TBK1, COL15A1, TENT5C, CLOCK, AKR1C2, NPTXR, ACTC1,
RFC3, NUCLEOLIN, ADRA1A, TPM3, GSTM5, NPIPB3, RGS1, BASP1, CDCA7, CCNC, ANK3, PSMC3, IFITM3, CDA, ACSL6, MOK, OSBPL10, SEC13, GABRG2, IL11, SERPINC1, HTR1D, CPM, KLHL21, KCNJ5,
COX7A1, LTBP4, FRMD4B, NR5A2, TXN2, AMPD3, GLUD1, MYBL2, ACTN1, SERINC3, ANKRD37, KAT2B, DLAT, GINS1, CCNL1, ECHS1, CENPE, SREBF2, TYR, SFTPD, SOCS2, VPS13D, HLA-G, TUBA1C, EFHD2,
BAG2, HLA-C, SEC31A, EPHB4, PRDM2, MED14, CDC45, MIR146A, PDLIM5, TRIM38, MYO5B, FAM13A, AZIN1, NT5DC2, PSMB10, NIBAN1, MAP3K6, LSP1, KCNQ1, CSF1R, KCNMA1, POLE2, PTGER3, MCM10, MIR10A,
MRPL46, PTTG1, MYLK, HSD3B1, CTNNA1, MT1F, SHMT1, MRC1, ATP1B3, H2AC6, TP73, RETSAT, MAT2A, FABP7, SHC1, IP6K2, MAP3K12, PRPS1, TENT5A, OSBPL1A, NRN1, GAS2, NUSAP1, PRDX1, EPHA3,
KLK2, LAD1, DDX10, ERBIN, BICD2, MRPL4, YPEL3, FHL2, ANPEP, IDH2, MMP12, CALM3, PFKL, CDH13, PRKACB, CAST, WSB1, PTAFR, SORL1, BLM, EIF3C, CD34, PMVK, IFI6, PSD3,
SMPDL3A, KLF12, CDC42BPA, MAPK7, TPP2, VNN1, NEUROG1, CTNNBIP1, MIR375, RNF7, PDK2, HOXA1, CYP2A6, FLNA, HDAC2, BAMBI, LOXL2, PLS3, AXIN2, ATP6V1A, EIF4A1, GAS1, BRCA2, HPCA, CKMT2,
DMRT1, POLR1H, TERF2, ABTB3, CXCR2, NEK2, DNAJC3, SLK, SLC4A7, S100A13, BRD2, ARHGAP29, CAV3, CD3D, TRAF5, LYPLA1, HMGN3, PLP1, CTNNAL1, ATXN1, KRT23, SERP1, PLEC, CLTB, ATG7,
CHRNB2, PSMB2, USP18, HTR2B, PEX11A, AHSG, SLC25A25, SAA3P, VCP, SIK1, CYP2S1, LAMA5, CANX, SDC1, OPRD1, SLC9A1, TBX3, SLC2A5, KRT19, CFI, TDG, SHANK2, AIF1, LYZ, RANGAP1,
CD82, DNAJB6, ANGPTL2, ADCYAP1, S100A1, TIPIN, KIF20B, PSMC2, COX6B1, MYH11, ARAF, FMO2, TIA1, SLC31A1, MGST3, ZWINT, PLCD4, FKBP3, SLC25A22, RNF213, ABHD11, CDKN2B, ALG3, GRIN3B, PPP4R4,
SPATA2L, RAD51AP1, SPTBN1, FOLR1, IGFBP7, CCL22, KRT1, AK2, ANKRD1, BACH1, TNFAIP2, ESRRA, H1-0, RPS19, POLD1, ITGA1, N4BP2L1, HOPX, UBE2L3, B4GALT1, CHGA, CABLES1, MBD1, CCR4, ZYX,
ARHGAP18, DLK1, PHIP, TSPO, SERPINA1, PIR, FOXM1, CGB3, RBP4, IGFBP6, MAF, BUB3, OS9, ARPC4, SLC30A10, UBR4, RAMP3, ARPP21, HEXIM1, EFNA5, MBD4, RNF144B, BCLAF1, MAP1B, LAMB3,
YWHAG, NFATC1, CRHR1, RBM3, IDH3A, CYP27A1, GCK, ACAT2, ILF3, RAD54L, PRKD1, GNA12, SLC7A8, TIMM10B, TFDP2, CACNA1D, ALDH4A1, ACOT7, SFTPA1, BCL2L12, BLTP3B, MARCHF6, CCKBR, TOB1, COQ8A,
PBK, CCNF, UGT2B15, ULK1, SCAF11, CLPX, GNG2, TAF9, GSTO2, APLP1, SP4, ACIN1, TNK2, PLIN4, PPP2R5A, NKX2-5, TLE3, SLC25A19, ARF3, CYB561, PLCB3, TIMM13, COX6A2, CD52, TFAP2C,
APOM, KCNJ11, CSE1L, FGL1, GAS7, CKAP2, SLC16A3, CTSS, CHAC1, ACTG1, SOX4, CFL1, CST3, PSMB8, EPHA2, PAWR, CLK1, COL5A2, POLB, FBXO5, TCP1, PGF, ELOVL5, DKK3, SCGB1A1,
SNX10, TRIB2, BCR, NISCH, OXCT1, HEPH, TJP2, SDCBP, CACNA1A, UGP2, CDH5, COX7C, IRF6, BLNK, SEPHS2, PDSS1, ALG2, TMBIM1, BRWD1, SMYD3, KANK1, REEP3, ATP6V1C1, USPL1, RNASE1,
SGCB, MYL6, KCNE3, UBA7, MADD, NKX2-1, PTPRA, MAX, DVL1, IFT81, DENND2C, TSR1, FBH1, MIR29C, PGS1, EFCAB7, MIR27A, SYNGR3, RPL38, BIRC7, AQR, MIR26B, SEMA3F, PIM2, HBG2,
BCHE, APOA4, PC, ERCC2, PSRC1, MX1, RPS6KA3, SLC6A9, SERPING1, VGF, HCK, GAB1, RECK, ATP5PD, MMD, MMUT, SULT1C2, PLPP1, OLFM1, TTN, NME4, IL17RB, EIF4B, GBP1, DIO1,
ELN, MLH1, SAA1, AUTS2, MANEA, TSPAN5, PTGR1, PRIM2, GART, LSS, MAPK11, FZD1, CACYBP, CARTPT, CDKN2D, RAD23A, MIR150, KLHL9, PPDPF, GPR176, EMC9, SENP7, PKNOX2, ST8SIA3, PEX5,
PPP4C, ING4, USP4, MAPKAPK2, GPER1, ALOX15, TALDO1, TUBB2A, IFNB1, SELENBP1, PTGER4, TNNT1, GRIA4, IGSF1, WDR4, FXN, TOB2, FNDC4, MACROH2A1, RNF19B, PURA, PIK3R2, PXDN, KIF14, GPRC5B,
CTPS2, EIF4G3, IFNAR2, NECTIN2, NELL2, ACP1, PTPRN2, NDUFV1, RPS4X, DLST, GSDME, TUBA1B, SERPINA6, RASGRP1, HSD17B7, IFIH1, ASL, SLC8A1, IL23A, CA12, CA3, SFXN1, FDX1, PDIA6, ST13,
INHBB, ZMAT3, MECP2, SOAT1, ADAMTS8, ROBO3, KLF16, REG3A, ASTN1, SYNCRIP, KRT17, PTMA, ID4, ICAM3, UTP3, FER, NLRP3, CBL, HBA1, ABCC8, HSPB6, PPP2CB, ASIC3, HLA-A, PPHLN1,
DSP, NASP, GPRC5A, CLCN4, LRG1, IFNAR1, CILP, KLRK1, QTRT1, NPNT, ITPR3, SEMA4G, TMEM163, TIAL1, ITGB7, HLTF, CSF3R, CHRM5, EPN2, UQCRH, CAPZB, DNAJB5, MMP15, STK4, ATG12,
FOXA3, PEMT, SNRPB, MLLT3, LTBP2, IRF2, FAIM, SPRY1, SATB1, A2M, AHNAK, PRKAR2B, FCER1G, RIPK1, NOTCH2, GCHFR, PDHB, CACNA2D1, FZD7, EIF3B, TSHR, MAP3K7, CRIP1, CRIP2, PER3,
SOX18, CLDN5, CDK7, TBL1XR1, POU2F1, RPL23, LTB, ATP5F1C, FERMT2, SH3GLB1, TCF7, STK38, CRIM1, SP7, FRMD6, PTPRR, KRT4, TACC2, BNIP2, MBD2, USF1, MPHOSPH9, RGS13, TWF2, IGSF11,
LCP2, FAM114A1, STRN, MDFIC, SCAPER, PNPT1, QARS, CAPN10, AMY2A, IFI30, NFKBIE, PLA1A, PFKM, SLC5A3, TM4SF1, ELAVL1, MT-CO2, LRP1, DROSHA, SLFN12L, WDR82, ACOT2, TMEM9B, VBP1, RBL1,
GCNT3, SSX2IP, LHX2, PPID, RAD54B, APBB2, UBE3A, MYBBP1A, KPNA3, IRX3, TIAM1, GTF2I, HAT1, DAPK1, ABAT, SORBS1, TG, CAV2, CSAD, SHMT2, PGM1, MMP10, FLNB, HIGD1A, FBN2,
ETV5, SLC22A12, LIPA, LIPG, MYH9, OGFR, DONSON, WDR19, IGSF8, RNF19A, JPH3, LDLRAD4, SLC49A4, ITGB1BP1, EFNA4, SYBU, E2F6, ITGAX, H19, RRAS2, CS, COL14A1, UOX, CDK2AP2, MRPS18B,
TOMM40, RAP1GAP, TUBA8, CSF2RA, GRK2, PIK3C2A, PELO, MAN2B1, NDUFB2, TAX1BP1, HMGN1, TDRD7, PDLIM3, SELPLG, NFE2L3, NDUFS3, ARHGAP5, FAM162A, BCKDHA, SH3BP5, MAGI1, ELOVL1, TRH, SLC5A5, RGS3,
COL12A1, RAC2, IL2RB, MSN, CHORDC1, PTPRCAP, DOHH, MIR25, ZNF608, BLVRB, EZH2, HADHA, LAMC2, RSRC2, CDC42EP3, XRCC4, IBSP, BAIAP2L1, MIR34A, CD81, PMS1, CDC27, MCCC2, AKAP13, FGD4,
MAL2, RTKN, IFRD2, SLC9A3, COX7A2L, MAP3K20, UBL3, PRUNE1, PTPA, LANCL1, FAM110C, TRAM2, LILRB3, FRMD8, MRPL45, SKIC8, TRPC5, PNLIPRP1, USP5, CEL, CD8A, PYGM, RHOC, SFTPC, FANCD2,
CNN3, KMT2A, PPP1R10, GBE1, PTPRD, RPL13, FAH, PTN, F8, MAFB, GSTM4, ADAM10, ADAM19, CPN1, SLC25A33, DLX5, GDPD3, EXT1, CTBP2, STBD1, ARL4C, CAP2, CXXC5, COLEC12, NCALD,
TRIM63, TOR3A, CYP3A7, SNRK, COX8A, LAMA4, NPC2, PCSK5, DST, NCAPG2, MED1, SPON2, IVL, PDLIM7, KL, BEX4, ATP10D, PDHX, RICTOR, MRPL16, LIG3, AMFR, PSPC1, PNMT, TNFRSF10D,
PLS1, EYA1, ZFAND6, CHDH, NMNAT1, SMURF1, RNPS1, BLMH, MRPL9, PAN2, TLE2, PLA2G7, IRF7, DNTT, ASAP1, POLM, PUF60, PRKAR2A, ITGA2B, NUCKS1, SERPINB1, NCOA7, EPHA1, PPP1R14A, CRHR2,
BCL2L2, MYOD1, ACOX2, AS3MT, ABCA5, TAX1BP3, POLQ, MX2, DNAJB11, ADRM1, SELENOW, MLLT11, EIF2AK2, ATP6AP2, STXBP1, SULT1B1, RPL37A, DEK, KRT13, BTF3, MMP11, RAB20, RPL32, FETUB, RALGDS,
SLC25A13, CSTB, FUS, CIDEC, AK1, GRM1, GNAQ, IFIT2, GINS2, MTF1, HDAC7, LCT, RO60, REG3G, UPF2, RASGRP2, CHAC2, KAZN, LACTB, NDUFB4, PBX3, PCDH1, SART1, PRMT7, RBM15,
SLC6A18, AKAP8, SLC25A12, BBS2, ORC6, C2CD2, ARHGAP10, TMEM47, COMMD3, ITGA6, YBX3, LRP5, ATRX, AVPI1, TRIM24, ALDH6A1, DDAH2, CSNK2B, CTPS1, TACC1, INA, SIRT2, PAX8, GNL3, NEXN,
MYBL1, SMOC2, MBNL1, PTPRE, BBX, FRY, KIFC1, OGT, IGFALS, PLSCR1, EFEMP1, PDE4DIP, P2RY2, GSTA5, TRNP1, HNRNPAB, RPS20, UBQLN4, CUX1, GRK3, HHIP, COCH, MIR132, TMEM158, TPR,
CENPU, SH3GL1, FNDC3B, ITGB3BP, GCKR, PDLIM2, XAF1, ATP6V1B2, TXLNA, SETDB2, MYO6, GABARAPL1, SRPX, ITPR2, SLC35A2, CEP83, MAP3K14, AKR1B1, FGB, HSD3B2, TP63, F10, ADK, TNFRSF21, TCF19,
FDXR, CXCL11, TACR2, SLC17A8, SLC6A14, CNKSR3, GLRX2, IRAG2, PEG10, ARIH2, ZKSCAN1, BAG5, MT1M, PDE8A, GRM3, EPHB3, SAMM50, VRK1, PHKG2, MBD3, DEPDC7, MTF2, TGIF2, STS, CBR3,
FOXP3, AADAT, KCNN4, SLC12A4, DHX9, WDHD1, LAMP2, RARRES2, TNS1, SARDH, TRPV2, SNAP25, LBH, H1-10, AKR1D1, EEF2K, TLR3, HJURP, DLX6, MIR339, MYO18A, RANBP3, SEC22C, PYCARD, CXCL3,
TNNT2, ITGAE, MPC2, TSPAN13, NTN4, OAZ2, ITM2C, OTUD7B, SH3YL1, EXOC6, ERP44, NETO2, LYSMD2, POLD2, FKBP1A, GABBR1, FAT1, ST6GAL1, P2RX7, ISG20, TSLP, CMPK2, SLC38A4, ACTR3, TYRP1,
SQOR, CRY1, SLC67A1, TOPBP1, USP12, AGGF1, BPIFA1, ACTR1B, KCNH5, XPO6, TMEM125, PLEKHG1, WEE1, SZRD1, GABRB2, OSGEP, RHBDD3

Link: http://ctdbase.org/detail.go?type=disease&acc=MESH:D009203
